# RUNX2 regulates osteoblast differentiation

Organism: Homo sapiens
Source: miEAA, miRPathDB Reactome mature

microRNAs (14):
hsa-miR-145-5p hsa-miR-205-5p hsa-miR-4508 hsa-miR-203a-3p hsa-miR-550a-3p hsa-miR-3621 hsa-miR-6786-3p hsa-miR-499a-3p hsa-let-7b-5p hsa-miR-675-5p hsa-miR-135a-5p hsa-miR-31-5p hsa-miR-499b-3p hsa-miR-9-3p
